# resistance to camptothecin

Organism: Schizosaccharomyces pombe
Source: PomBase single-locus phenotype annotations

An increased chemical resistance phenotype observed in the vegetative growth phase of the life cycle in which cells grow in the presence of a higher concentration of camptothecin than normal.

Genes whose perturbation gives this phenotype (7):
- aat1 (amino acid permease): aat1delta (deletion, cell growth assay) PMID:40402811
- htb1 (histone H2B Htb1): htb1-P102I (amino_acid_mutation, Not assayed or wild type, cell growth assay) PMID:40402811
- mug14 (adducin, involved in actin cytoskeleton organization): mug14delta (deletion, cell growth assay) PMID:34086083
- SPOM_SPBC887.17 (transmembrane transporter): SPBC887.17delta (deletion, cell growth assay) PMID:40402811
- top1 (DNA topoisomerase I): top1-710 (unknown, Not assayed or wild type, cell growth assay) PMID:2849043; top1delta (deletion, competitive growth assay) PMID:20537132; top1delta (deletion, cell growth assay) PMID:37956308; 3 more
- trm6 (translation initiation factor eIF-3 gamma subunit Gcd10): trm6delta (deletion, competitive growth assay) PMID:20537132
- trm61 (tRNA (m1A) methyltransferase complex catalytic subunit Trm61): trm61delta (deletion, competitive growth assay) PMID:20537132

Identifier: FYPO:0001032
Synonyms: resistance to camptothecin during vegetative growth; resistant to camptothecin; resistant to CPT
Parent terms: is a increased resistance to chemical during vegetative growth
